Organism: Homo sapiens
Source: Harmonizome dataset PFOCR Pathway Figure Associations 2023
Set type: pathway

Genes (9):
- BSG (basigin (Ok blood group))
- DCHS2 (dachsous cadherin-related 2)
- HACL2 (2-hydroxyacyl-CoA lyase 2)
- INA (internexin neuronal intermediate filament protein alpha)
- JUP (junction plakoglobin)
- MAVS (mitochondrial antiviral signaling protein)
- PNN (pinin, desmosome associated protein)
- POSTN (periostin)
- SLC14A2 (solute carrier family 14 member 2)

Gene list: PMC3108840__F7
Functional pathway analysis of glycoproteins overexpressed in PC3-ML2 (Pathway Figure Optical Character Recognition, )
Study: PMC3108840
Link: https://pfocr.wikipathways.org/figures/PMC3108840__F7.html
